Interleukin-1 (IL1)
Therapeutic Target Database, clinical trial target

Synonyms: IL-1

Drugs by highest clinical status
Phase 2: K-832 (inhibitor)
